microRNA set: granulocyte-macrophage colony-stimulating factor signaling pathway (GO:0038157)
Species: Homo sapiens
Database: miEAA, GO Annotations indirect mature

microRNAs (14):
- hsa-miR-101-3p
- hsa-miR-125a-5p
- hsa-miR-125b-5p
- hsa-miR-135a-5p
- hsa-miR-16-5p
- hsa-miR-195-5p
- hsa-miR-204-5p
- hsa-miR-216a-5p
- hsa-miR-335-5p
- hsa-miR-375-3p
- hsa-miR-548as-3p
- hsa-miR-568
- hsa-miR-5692a
- hsa-miR-8485
